PE(18:1(11Z)/24:1(15Z))
Homo sapiens, Harmonizome dataset HMDB Metabolites of Enzymes

Link: http://www.hmdb.ca/metabolites/HMDB09047
Set type: metabolite
Association: protein-metabolite associations by manual literature curation
Measurement: association by literature curation

Genes (42):
- ABHD4 (abhydrolase domain containing 4, N-acyl phospholipase B)
- ATP10A (ATPase phospholipid transporting 10A (putative))
- ATP10B (ATPase phospholipid transporting 10B (putative))
- ATP10D (ATPase phospholipid transporting 10D (putative))
- ATP11A (ATPase phospholipid transporting 11A)
- ATP11B (ATPase phospholipid transporting 11B (putative))
- ATP11C (ATPase phospholipid transporting 11C (ATP11C blood group))
- ATP8A1 (ATPase phospholipid transporting 8A1)
- ATP8A2 (ATPase phospholipid transporting 8A2)
- ATP8B1 (ATPase phospholipid transporting 8B1)
- ATP8B2 (ATPase phospholipid transporting 8B2)
- ATP8B3 (ATPase phospholipid transporting 8B3)
- ATP8B4 (ATPase phospholipid transporting 8B4 (putative))
- ATP9A (ATPase phospholipid transporting 9A)
- CEPT1 (choline/ethanolamine phosphotransferase 1)
- NAPEPLD (N-acyl phosphatidylethanolamine phospholipase D)
- PEBP1 (phosphatidylethanolamine binding protein 1)
- PEBP4 (phosphatidylethanolamine binding protein 4)
- PEMT (phosphatidylethanolamine N-methyltransferase)
- PISD (phosphatidylserine decarboxylase)
- PLA2G10 (phospholipase A2 group X)
- PLA2G12B (phospholipase A2 group XIIB)
- PLA2G1B (phospholipase A2 group IB)
- PLA2G2D (phospholipase A2 group IID)
- PLA2G2E (phospholipase A2 group IIE)
- PLA2G2F (phospholipase A2 group IIF)
- PLA2G3 (phospholipase A2 group III)
- PLA2G4A (phospholipase A2 group IVA)
- PLA2G4B (phospholipase A2 group IVB)
- PLA2G5 (phospholipase A2 group V)
- PLA2G6 (phospholipase A2 group VI)
- PLD1 (phospholipase D1)
- PLD2 (phospholipase D2)
- PLD3 (phospholipase D family member 3)
- PLD4 (phospholipase D family member 4)
- PLSCR1 (phospholipid scramblase 1)
- PLSCR2 (phospholipid scramblase 2)
- PLSCR3 (phospholipid scramblase 3)
- PLSCR4 (phospholipid scramblase 4)
- PLSCR5 (phospholipid scramblase family member 5)
- PLTP (phospholipid transfer protein)
- SELENOI (selenoprotein I)
